Disease: FAMILIAL HYPERTROPHIC CARDIOMYOPATHY 19
Species: Rattus norvegicus
Database: Rat Genome Database disease ontology annotations
Identifier: DOID:9001172
Synonyms: cardiomyopathy familial hypertrophic 19; CMH19
Parent terms: is a familial hypertrophic cardiomyopathy
Evidence codes: ISO sequence orthology

Genes annotated directly (1):
- Calr3 (calreticulin 3): ISO from ClinVar PMID:25741868
